# positive regulation of hair cycle

Organism: Mus musculus
Source: Gene Ontology annotations
Aspect: biological process
Evidence codes: IMP mutant phenotype

Any process that activates or increases the frequency, rate or extent of the cyclical phases of growth (anagen), regression (catagen), quiescence (telogen), and shedding (exogen) in the life of a hair.

Genes annotated directly (2):
- Tert (telomerase reverse transcriptase): involved in, IMP PMID:16037417; IMP PMID:16107853
- Tsku (tsukushi, small leucine rich proteoglycan): involved in, IMP PMID:22995554

Complexes and other annotated entities (1):
- Telomerase catalytic core complex: involved in, IMP PMID:16037417

Identifier: GO:0042635
Synonyms: up regulation of hair cycle; up-regulation of hair cycle; upregulation of hair cycle
Parent terms: is a regulation of hair cycle; is a positive regulation of multicellular organismal process
Regulates: positively regulates hair cycle
